regulation of foraging behavior
Drosophila melanogaster, Gene Ontology annotations

Any process that modulates the frequency, rate or extent of foraging behavior.

Identifier: GO:1903368
Parent terms: is a regulation of behavior
Regulates: regulates foraging behavior
Aspect: biological process
Evidence codes: IMP mutant phenotype

Genes annotated directly (1):
- Sesn (Sestrin): acts upstream of positive effect, IMP PMID:35859173
